Organism: Homo sapiens
Source: miEAA, NPInter mature

microRNAs (14):
- hsa-miR-4319
- hsa-miR-147b-3p
- hsa-miR-125a-3p
- hsa-miR-877-3p
- hsa-miR-4325
- hsa-miR-422a
- hsa-miR-502-3p
- hsa-miR-134-5p
- hsa-miR-3183
- hsa-miR-29b-1-5p
- hsa-miR-125b-1-3p
- hsa-miR-942-5p
- hsa-miR-3118
- hsa-miR-550a-5p

microRNA set: C22orf46
